Organism: Canis lupus familiaris
Source: Gene Ontology annotations
Aspect: molecular function
Evidence codes: IBA biological aspect of ancestor; IEA electronic annotation

Genes annotated directly (1):
- ALDH9A1: enables, IEA; IBA

GO term: aminobutyraldehyde dehydrogenase (NAD+) activity
Catalysis of the reaction: 4-aminobutanal + NAD+ + H2O = 4-aminobutanoate + NADH + 2 H+.
Identifier: GO:0019145
Parent terms: is a aldehyde dehydrogenase (NAD+) activity
